Organism: Homo sapiens
Source: Rat Genome Database disease ontology annotations
Evidence codes: EXP inferred from experiment; IAGP association of genotype and phenotype; ISS sequence or structural similarity

Genes annotated directly (1):
- MFSD8 (major facilitator superfamily domain containing 8): EXP from CTD; IAGP from ClinVar; IAGP from OMIM; 14 more

Disease: neuronal ceroid lipofuscinosis 7
A neuronal ceroid lipofuscinosis that is characterized by late-infantile onset of symptoms (seizures or motor impairment followed by mental regression, myoclonus, speech impairment, loss of vision, and personality disorders) and has material basis in homozygous or compound heterozygous mutation in the MFSD8 gene on chromosome 4q28.
Identifier: DOID:0110722
Synonyms: CLN7
Parent terms: is a autosomal recessive disease; is a neuronal ceroid lipofuscinosis
